Organism: Rattus norvegicus
Source: PathWhiz, Enrichment Map gene sets
Note: members projected from human orthologs

Genes (61):
- Rps19 (ribosomal protein S19)
- Sars1 (seryl-tRNA synthetase 1)
- Rpl31 (ribosomal protein L31)
- Rpl10 (ribosomal protein L10)
- Uba52 (ubiquitin A-52 residue ribosomal protein fusion product 1)
- LOC100360522 (ribosomal protein P1-like)
- Rps23 (ribosomal protein S23)
- Rps11 (ribosomal protein S11)
- Rpl17 (ribosomal protein L17)
- Rpsa (ribosomal protein SA)
- Rps27 (ribosomal protein S27)
- Rpl35 (ribosomal protein L35)
- Rpl8l1 (ribosomal protein L8 like 1)
- Rpl35a (ribosomal protein L35A)
- Rpl22 (ribosomal protein L22)
- Rpl26 (ribosomal protein L26)
- Rps29 (ribosomal protein S29)
- Rps17l2 (ribosomal protein S17 like 2)
- Rps26 (ribosomal protein S26)
- Fau (FAU ubiquitin like and ribosomal protein S30 fusion)
- Rps18l1 (ribosomal protein S18-like 1)
- Rpl3 (ribosomal protein L3)
- Rps16l1 (ribosomal protein S16 like 1)
- Rpl15 (ribosomal protein L15)
- Rps3a (ribosomal protein S3a)
- Rps12 (ribosomal protein S12)
- Rpl7 (ribosomal protein L7)
- Rpl24 (ribosomal protein L24)
- Rps20l2 (ribosomal protein S20 like 2)
- Rpl19 (ribosomal protein L19)
- Rpl23a (ribosomal protein L23A)
- Rps5 (ribosomal protein S5)
- Rpl11 (ribosomal protein L11)
- Rpl23 (ribosomal protein L23)
- Rpl14 (ribosomal protein L14)
- Rps25 (ribosomal protein s25)
- Rplp2 (ribosomal protein lateral stalk subunit P2)
- Rps3 (ribosomal protein S3)
- Rpl34 (ribosomal protein L34)
- Rpl18a (ribosomal protein L18A)
- Rpl4 (ribosomal protein L4)
- Rpl18 (ribosomal protein L18)
- Rpl13 (ribosomal protein L13)
- Rpl28 (ribosomal protein L28)
- Rack1 (receptor for activated C kinase 1)
- Rpl30 (ribosomal protein L30)
- Rps8 (ribosomal protein S8)
- Rplp0 (ribosomal protein lateral stalk subunit P0)
- Rps2 (ribosomal protein S2)
- Rpl27 (ribosomal protein L27)
- Rpl37 (ribosomal protein L37)
- Rps10 (ribosomal protein S10)
- Rpl39 (ribosomal protein L39)
- Rpl27a (ribosomal protein L27A)
- Rps15a (ribosomal protein S15a)
- Rps21 (ribosomal protein S21)
- Rpl13a (ribosomal protein L13A)
- Rps7 (ribosomal protein S7)
- Rps6 (ribosomal protein S6)
- Rpl32 (ribosomal protein L32)
- Rps14 (ribosomal protein S14)

Pathway: Protein Synthesis: Serine
Identifier: PW120517
